Organism: Drosophila melanogaster
Source: FlyEnrichr library GO Biological Process 2018
Set type: genes annotated to a Gene Ontology biological process

Genes (42):
- Amph (Amphiphysin)
- Cam (Calmodulin)
- capt (capulet)
- chp (chaoptin)
- Cpn (Calphotin)
- crb (crumbs)
- DCTN1-p150 (Dynactin 1, p150 subunit)
- didum (dilute class unconventional myosin)
- dysc (dyschronic)
- EMC3 (ER membrane protein complex subunit 3)
- eys (eyes shut)
- fry (furry)
- GAA1 (Glycosylphosphatidylinositol anchor attachment 1)
- grh (grainy head)
- Ire1 (Inositol-requiring enzyme-1)
- Lis-1 (Lissencephaly-1)
- mbl (muscleblind)
- Mob2 (Mob2)
- Moe (Moesin)
- msk (moleskin)
- ninaE (neither inactivation nor afterpotential E)
- ninaG (ninaG)
- Nrk (Neurospecific receptor kinase)
- oc (ocelliless)
- p47 (p47)
- PIG-C (Phosphatidylinositol glycan anchor biosynthesis class C)
- PIG-S (Phosphatidylinositol glycan anchor biosynthesis class S)
- PIG-V (Phosphatidylinositol glycan anchor biosynthesis class V)
- Pph13 (PvuII-PstI homology 13)
- PQBP1 (Poly-glutamine tract binding protein 1)
- prom (prominin)
- Pten (Phosphatase and tensin homolog)
- Rab11 (Rab11)
- Rac1 (Rac1)
- Rip11 (Rab11 interacting protein)
- rumi (rumi)
- Sec6 (Secretory 6)
- SP2353 (SP2353)
- Syn2 (Syntrophin-like 2)
- tau (tau)
- tsr (twinstar)
- vimar (visceral mesodermal armadillo-repeats)

Gene list: rhabdomere development (GO:0042052)
